Organism: Drosophila melanogaster
Source: Alliance of Genome Resources curated wild-type expression

Genes expressed here (1):
- Ptx1 (Ptx1): (embryonic stage 16, in situ reporter) PMID:9431811

Structure: muscle cell of mesothoracic ventral longitudinal muscle 3
Any muscle cell (FBbt:00005074) that is part of some mesothoracic ventral longitudinal muscle 3 (FBbt:00058382).
Identifier: FBbt:00000551
Synonyms: T2 VL3 cell
Parent terms: is a mesothoracic ventral longitudinal muscle cell; is a muscle cell of ventral longitudinal muscle 3; part of mesothoracic ventral longitudinal muscle 3
